adult pars intercerebralis
Drosophila melanogaster, FlyBase phenotype annotations (phenotypic class, or the anatomical structure affected)

Pars intercerebralis of the adult. It includes the rind regions medioanterior, mediodorsal and medioposterior to the superior medial protocerebrum (Ito et al., 2014).

Identifier: FBbt:00003700
Synonyms: cell body rind of adult medial superior medial protocerebrum; PI; rSMPm
Parent terms: is a pars intercerebralis; part of cell body rind of adult protocerebrum; part of cell body rind along midline of adult brain

Genes whose perturbation gives this phenotype (1):
- Slob (Slowpoke binding protein): Slob<mut-IP1> PMID:19846720
